Disease: arrhythmogenic right ventricular cardiomyopathy
Species: Drosophila melanogaster
Database: Alliance of Genome Resources disease annotations
Description: An intrinsic cardiomyopathy that is characterized by hypokinetic areas involving the free wall of the right ventricle, with fibrofatty replacement of the right ventricular myocardium, with associated arrhythmias originating in the right ventricle and limited or no involvement of the left ventricle.
Identifier: DOID:0050431
Synonyms: Arrhythmogenic Right Ventricular Cardiomyopathy Dysplasia; Arrhythmogenic Right Ventricular Dysplasia; ARVC; ARVD; ARVD-C; CARDIOMYOPATHY, ARVC
Parent terms: is a intrinsic cardiomyopathy; is a congenital heart disease
Child terms with annotated genes: catecholaminergic polymorphic ventricular tachycardia 1 (1); myofibrillar myopathy 1 (1); Naxos disease (1); arrhythmogenic right ventricular dysplasia 14 (1); arrhythmogenic right ventricular dysplasia 5 (2); arrhythmogenic right ventricular dysplasia 9 (1); arrhythmogenic right ventricular dysplasia 12 (1); arrhythmogenic right ventricular dysplasia 13 (1)
Evidence codes: IEA electronic annotation

Associated genes (10):
- RyR (Ryanodine receptor): implicated via orthology, IEA based on RYR2 (Hsa)
- LamC (Lamin C): implicated via orthology, IEA based on LMNA (Hsa)
- shg (shotgun): implicated via orthology, IEA based on CDH2 (Hsa)
- arm (armadillo): marker via orthology, IEA based on JUP (Hsa)
- p120ctn (p120 catenin): implicated via orthology, IEA based on PKP2 (Hsa)
- Tmem43 (Transmembrane protein 43): implicated via orthology, IEA based on TMEM43 (Hsa)
- Lam (Lamin): implicated via orthology, IEA based on LMNA (Hsa)
- Actn (alpha actinin): implicated via orthology, IEA based on ACTN2 (Hsa)
- para (paralytic): marker via orthology, IEA based on SCN5A (Hsa)
- CG42319 (uncharacterized protein): implicated via orthology, IEA based on Pdlim3 (Mmu)

Further genes annotated to more specific terms (3):
- Zasp52 (Z band alternatively spliced PDZ-motif protein 52)
- sta (stubarista)
- alpha-Cat (alpha Catenin)
